Organism: Caenorhabditis elegans
Source: WormBase phenotype annotations

Genes whose perturbation gives this phenotype (46):
- capg-2 (CAP-G condensin subunit): (RNAi) WBPaper00065997
- cin-4 (DNA topoisomerase-like protein cin-4): (RNAi) WBPaper00065997
- dbd-5 (uncharacterized protein): (RNAi) WBPaper00006039
- egl-28: (allele) WB:WBVar00089601
- elt-1 (GATA-type domain-containing protein;Transcription factor elt-1): (RNAi) WBPaper00034714
- fbf-1 (Fem-3 mRNA-binding factor 1): (RNAi) WBPaper00004396
- fbf-2 (Fem-3 mRNA-binding factor 2): (RNAi) WBPaper00004396
- fem-1 (Sex-determining protein fem-1): (allele) WBPaper00031962
- fer-14: (allele) WB:WBVar00087748
- fog-3 (Anti-proliferative protein domain-containing protein): (allele) WBPaper00038450
- gld-2 (Poly(A) RNA polymerase gld-2;polynucleotide adenylyltransferase): (allele) WB:WBVar00241137
- glp-1 (glp-1/Notch intracellular domain): (allele) WB:WBVar00240992
- ife-1 (Eukaryotic translation initiation factor 4E-1;eIF-4F 25 kDa subunit): (RNAi) WBPaper00004940
- ifg-1 (MIF4G domain-containing protein): (RNAi) WBPaper00033085
- inpp-5K (Inositol polyphosphate 5-phosphatase): (allele) WBPaper00035231
- let-9: (allele) WB:WBVar00089031
- mdt-6 (Mediator of RNA polymerase II transcription subunit 6): (allele) WBPaper00004853; (RNAi) WBPaper00004853
- met-2 (Histone-lysine N-methyltransferase met-2): (RNAi) WBPaper00065997
- mrpl-9 (Large ribosomal subunit protein bL9m): (allele) WBPaper00031869
- nhr-23 (Nuclear hormone receptor family member nhr-23): (allele) WBPaper00060545
- ooc-4: (allele) WB:WBVar00144546
- pad-2 (GDP-fucose protein O-fucosyltransferase 2): (RNAi) WBPaper00024260
- phb-1 (Mitochondrial prohibitin complex protein 1): (RNAi) WBPaper00006039
- phb-2 (Mitochondrial prohibitin complex protein 2): (RNAi) WBPaper00006039
- pph-7 (Tyrosine-protein phosphatase): (allele) WBPaper00066469
- R10H10.3 (CUB domain-containing protein): (allele) WBPaper00002181
- rpn-10 (26S proteasome non-ATPase regulatory subunit 4): (allele) WBPaper00031869; (RNAi) WBPaper00028730
- rsp-1 (putative splicing factor, arginine/serine-rich 1): (RNAi) WBPaper00004261
- rsp-2 (putative splicing factor, arginine/serine-rich 2): (RNAi) WBPaper00004261
- sart-3 (Spliceosome associated factor 3, U4/U6 recycling protein): (allele) WBPaper00065306
- spe-10 (Palmitoyltransferase spe-10): (allele) WB:WBVar00087793
- spe-16: (allele) WB:WBVar00087762
- spe-18 (Prion-like-(Q/N-rich)-domain-bearing protein): (allele) WB:WBVar00089121
- spe-26 (Spermatocyte protein spe-26): (allele) WBPaper00002181
- spe-3: (allele) WB:WBVar00089112
- spe-4 (Presenilin spe-4): (allele) WB:WBVar00087779
- spe-42 (Dendritic cell-specific transmembrane protein-like domain-containing protein): (allele) WB:WBVar00251308
- spe-44 (Transcription regulator spe-44): (allele) WBPaper00041071
- spe-47 (Major sperm protein): (allele) WB:WBVar01474484
- spe-5 (V-type proton ATPase subunit B 2): (allele) WBPaper00040819; (allele) WB:WBVar00087791
- spe-6 (Serine/threonine-protein kinase spe-6): (allele) WB:WBVar00087758; (allele) WB:WBVar00087810; (allele) WB:WBVar00087811; 17 more
- top-2 (DNA topoisomerase 2 top-2): (RNAi) WBPaper00065997
- ufd-2 (Ubiquitin conjugation factor E4 ufd-2): (RNAi) WBPaper00028730
- vps-33.2 (Vacuolar protein sorting-associated protein 33B): (RNAi) WBPaper00032464
- Y23H5A.12: (allele) WB:WBVar01474484
- Y54E5A.2 (Recep_L_domain domain-containing protein): (allele) WB:WBVar00251390

Further genes annotated to more specific terms (40):
C01G5.26, cap-2, cpb-1, cyn-4, dcr-1, ego-1, ego-3, eri-3, eri-5, F45E12.5, fer-1, fer-6, fog-2, gld-1, mog-1, mog-2, mog-3, mog-4, mog-5, nath-10, oef-1, pam-1, prg-1, prg-2, R13A5.7,
rrf-3, rsp-5, rsp-6, sel-8, snf-10, sos-1, spe-1, spe-12, spe-29, spe-43, spe-48, spe-8, swm-1, Y75B12B.11, zipt-7.1

Phenotype: spermatogenesis variant
Any variation in the processes that influence the generation and maturation of spermatozoa (motile sperm) compared to control.
Identifier: WBPhenotype:0000670
Synonyms: spermatocyte germ cell differentiation abnormal
Parent terms: is a germ cell differentiation variant
Child terms with annotated genes: spermatogenesis delayed (4); sperm excess (18); spermatid activation defective (11); spermatocyte meiosis variant (10); spermatid maturation variant (4); premature spermatocyte germ cell differentiation (2); spermatogenesis defective hermaphrodite (16); premature spermatid activation (4)
